# PMC3526356-supp Jem.20121387 JEM 20121387 sm.pdf-14-DPF3 DPF3

Organism: Homo sapiens
Source: Enrichr library Rummagene transcription factors
Set type: gene sets mined from supplementary tables of open-access papers
Resource: https://rummagene.com/

Genes (48):
DPP10, DUSP6, EHF, ELOVL6, ELF5, DSC2, DUSP19, EIF4E, EPHA7, EIF2AK2, EPB41, EIF1AY, EIF1AX, EIF2AK1, EIF5B, EDNRB, DSC1, DPY19L4, EDIL3, EPM2A, ENPP4, EIF3A, DUSP11, DSEL, EDEM3,
DTHD1, EPHB1, DUSP3, EMB, DPYSL5, ELOVL7, ELK4, DTWD1, EFHC2, EMCN, EEF1E1, EML6, DR1, DRAM2, EBF1, MICU3, EP400, ENDOD1, ENKUR, DYNC1LI2, EFHC1, ELL3, ELMOD1

Study: PMC3526356
